Organism: Homo sapiens
Source: ChEA3 tissue library, other lower GI
Content: genes co-expressed with the factor in samples of this tissue

Co-expressed genes (300):
TASOR, UBA6, USP33, SMAD4, SMARCAD1, PTAR1, ZNF24, MARCHF7, SF3B1, SNX14, FBXO3, N4BP2L2, CAPN7, DMTF1, BCLAF1, NHLRC2, MBTD1, ZDHHC17, ZNF780B, CLK4, STAG2, RBM26, XPO1, MATR3, DHX15,
ZC3H11A, CASD1, INTS6L, HNRNPLL, LTN1, CPSF6, SP3, ZNF33A, SENP6, SNX13, DDHD2, YTHDC2, ZBTB41, TRIM23, ZNF207, CHD1, TENT2, PTBP2, PPIP5K2, FUBP1, RNF138, ZFP62, BRAF, UBE3A, ZMYM2,
TRIM33, RASA2, MAP3K2, MIB1, DCLRE1A, EFCAB7, CHML, CRBN, VPS54, AGPS, ZNF12, TMEM168, RBM27, HECTD2, FBXO11, TOP2B, ZNF354C, RCHY1, LEMD3, NUP58, THOC1, DZIP3, TIA1, WDR36, DCUN1D1,
LNPEP, SMC6, IQCB1, ZBTB11, KTN1, DDX17, G3BP1, ZNF17, APPL1, PAN3, GNPDA2, ZBTB44, KLHL28, ITCH, ZNF441, NUFIP2, ZNF655, FEZ2, SCAF11, MFN1, BRWD3, C2CD5, NUP54, SLC35A5, RANBP6,
MTX3, PCMTD1, ZNF510, PPM1A, FNBP1L, TAS2R20, TRAPPC13, MAP4K3, ZNF644, IREB2, CHIC1, CEP95, ZNF654, HACE1, RASA1, MYSM1, ZFAND4, MANEA, CEP85L, ZDHHC21, ZNF84, LATS1, RBAK, SPAG9, SLC25A36,
TMEM106B, IPO11, HP1BP3, STXBP3, RCBTB2, KLHL9, XPO4, ZBTB33, ZFYVE16, ZNF146, RC3H1, SFPQ, BIRC2, MAP3K7, SMARCA5, YOD1, NEDD1, TBL1XR1, MON2, THAP12, SLC25A40, SCFD1, MED13, SPAST, PRPF39,
CLOCK, GPR180, PDE7A, RB1CC1, PCMTD2, POT1, ALG10B, AGL, GABPA, FBXL3, SKIC3, ZNF443, PPP4R3B, SOS1, CEP120, PIK3C2A, MSL2, RFX3, LRRC40, FBXO30, INTS2, ETAA1, DIS3, ZFP28, ZNF224,
PDS5A, ZBTB1, MINDY3, SRSF10, RCOR3, ATF2, PDIK1L, PIK3CA, ZNF638, CCNC, FAR1, ZNF700, ZNF300, TRAPPC8, RPE, EPM2AIP1, RABGGTB, DDX6, ELMOD2, PRKD3, TOPBP1, ASF1A, IMPACT, ZMYM1, SAMTOR,
KANSL1L, CMTR2, AQR, FMR1, AKAP11, CNOT6, NMD3, CCNJ, C9orf72, CCNT2, TAS2R14, G2E3, RANBP2, CCNT1, ABCA11P, NCBP1, PPP6R3, UBA5, ATAD1, YES1, CARF, PAXBP1, PHF10, PTPN4, HAUS6,
PCNX4, OXR1, CGGBP1, SOCS4, ATG5, TIGD7, RNF139, TTC14, GPCPD1, CERT1, BTBD1, USPL1, DNAJB14, POLI, ZNF107, TMED8, SMCHD1, TBCEL, BNIP2, PIGN, UBA3, BRWD1, ZNF180, PHC3, MED23,
BMI1, ZNG1A, TPP2, ARL5B, CHUK, WSB1, OGT, RC3H2, ARPP19, RB1, PPP4R3A, POLR2B, RGPD6, ZNF181, FAM76B, SIRT1, ZNF248, LAMTOR3, PTBP3, PJA2, FASTKD2, ZFP1, PKN2, ODR4, ZNF117,
FHIP2A, CACUL1, PUM2, RPRD1A, ZNF711, RMP64, PLEKHA8, SCYL2, SLC25A46, DCAF17, WDR26, CCDC14, ZNF770, ACAP2, GEN1, CNOT6L, CBFB, KLHL7, HS2ST1, PRKCI, SMIM13, MSH2, EED, TOGARAM1, CD46

Transcription factor: GPBP1 (GC-rich promoter binding protein 1)
